Organism: Rattus norvegicus
Source: Rat Genome Database, Mammalian Phenotype annotations

Genes whose perturbation gives this phenotype (2):
- Sbf1 (SET binding factor 1): PMID:27335132
- Spata22 (spermatogenesis associated 22): PMID:23903057

Phenotype: arrest of spermiogenesis
block in the process by which a spermatid transforms into a functional spermatozoon
Identifier: MP:0008279
Synonyms: arrest of spermatid cell development; arrest of spermatid development
Parent terms: is a arrest of spermatogenesis; is a abnormal spermiogenesis
